Polygenic inheritance
Homo sapiens, Human Phenotype Ontology gene annotations

A mode of inheritance that depends on a mixture of major and minor genetic determinants possibly together with environmental factors. Diseases inherited in this manner are termed complex diseases.

Identifier: HP:0010982
Parent terms: is a Non-Mendelian inheritance

Genes with this phenotype in their diseases (34):
- AGRP (agouti related neuropeptide): inherited obesity (OMIM:601665)
- SERPINH1 (serpin family H member 1): preterm premature rupture of the membranes (OMIM:610504)
- IRF6 (interferon regulatory factor 6): orofacial cleft 6, susceptibility to (OMIM:608864)
- ABCG8 (ATP binding cassette subfamily G member 8): Gallbladder Disease 4 (OMIM:611465)
- NUP214 (nucleoporin 214): leukemia, acute lymphocytic, susceptibility to, 1 (OMIM:613065)
- TAL1 (TAL bHLH transcription factor 1, erythroid differentiation factor): leukemia, acute lymphocytic, susceptibility to, 1 (OMIM:613065)
- IL6 (interleukin 6): inflammatory bowel disease 1 (OMIM:266600)
- ENPP1 (ectonucleotide pyrophosphatase/phosphodiesterase 1): inherited obesity (OMIM:601665)
- BMP4 (bone morphogenetic protein 4): orofacial cleft 11 (OMIM:600625)
- SDC3 (syndecan 3): inherited obesity (OMIM:601665)
- BCR (BCR activator of RhoGEF and GTPase): leukemia, acute lymphocytic, susceptibility to, 1 (OMIM:613065)
- HTR2A (5-hydroxytryptamine receptor 2A): major depressive disorder (OMIM:608516)
- CST3 (cystatin C): age related macular degeneration 11 (OMIM:611953)
- GNB1 (G protein subunit beta 1): leukemia, acute lymphocytic, susceptibility to, 1 (OMIM:613065)
- GHRL (ghrelin and obestatin prepropeptide): inherited obesity (OMIM:601665)
- UCP3 (uncoupling protein 3): inherited obesity (OMIM:601665)
- POMC (proopiomelanocortin): inherited obesity (OMIM:601665)
- TAL2 (TAL bHLH transcription factor 2): leukemia, acute lymphocytic, susceptibility to, 1 (OMIM:613065)
- NR0B2 (nuclear receptor subfamily 0 group B member 2): inherited obesity (OMIM:601665)
- TP53 (tumor protein p53): nasopharynx carcinoma (OMIM:607107)
- FLT3 (fms related receptor tyrosine kinase 3): leukemia, acute lymphocytic, susceptibility to, 1 (OMIM:613065)
- CFH (complement factor H): age related macular degeneration 4 (OMIM:610698)
- NLRP1 (NLR family pyrin domain containing 1): vitiligo (OMIM:606579)
- PPARG (peroxisome proliferator activated receptor gamma): inherited obesity (OMIM:601665)
- CARTPT (CART prepropeptide): inherited obesity (OMIM:601665)
- TPH2 (tryptophan hydroxylase 2): major depressive disorder (OMIM:608516)
- FKBP5 (FKBP prolyl isomerase 5): major depressive disorder (OMIM:608516)
- A2ML1 (alpha-2-macroglobulin like 1): otitis media (OMIM:166760)
- BAX (BCL2 associated X, apoptosis regulator): leukemia, acute lymphocytic, susceptibility to, 1 (OMIM:613065)
- NBN (nibrin): leukemia, acute lymphocytic, susceptibility to, 1 (OMIM:613065)
- STOX1 (storkhead box 1): Preeclampsia/Eclampsia 4 (OMIM:609404)
- ADRB3 (adrenoceptor beta 3): inherited obesity (OMIM:601665)
- APOL1 (apolipoprotein L1): focal segmental glomerulosclerosis 4, susceptibility to (OMIM:612551)
- NOD2 (nucleotide binding oligomerization domain containing 2): inflammatory bowel disease 1 (OMIM:266600)
